Organism: Mus musculus
Source: miEAA, GO Annotations indirect mature

microRNAs (55):
- mmu-miR-205-5p
- mmu-miR-297a-5p
- mmu-miR-20b-5p
- mmu-miR-31-5p
- mmu-miR-452-3p
- mmu-miR-223-3p
- mmu-miR-324-3p
- mmu-miR-3473c
- mmu-miR-106a-5p
- mmu-miR-10a-5p
- mmu-miR-144-3p
- mmu-miR-203-5p
- mmu-miR-202-5p
- mmu-miR-690
- mmu-miR-17-3p
- mmu-miR-9-5p
- mmu-miR-202-3p
- mmu-miR-210-3p
- mmu-miR-199a-5p
- mmu-miR-5101
- mmu-miR-126a-5p
- mmu-miR-434-3p
- mmu-miR-294-5p
- mmu-miR-410-3p
- mmu-miR-712-5p
- mmu-miR-7a-5p
- mmu-miR-185-5p
- mmu-miR-136-5p
- mmu-miR-129-5p
- mmu-miR-590-3p
- mmu-miR-1948-3p
- mmu-miR-291a-3p
- mmu-miR-375-3p
- mmu-miR-101a-3p
- mmu-miR-124-3p
- mmu-miR-200a-3p
- mmu-miR-124-5p
- mmu-miR-343
- mmu-miR-19b-3p
- mmu-miR-17-5p
- mmu-miR-30e-5p
- mmu-miR-10b-5p
- mmu-miR-101b-3p
- mmu-miR-107-3p
- mmu-miR-344d-3p
- mmu-miR-15a-5p
- mmu-miR-295-5p
- mmu-miR-680
- mmu-miR-145a-5p
- mmu-miR-7b-5p
- mmu-miR-203-3p
- mmu-miR-301b-3p
- mmu-miR-1a-3p
- mmu-miR-344e-3p
- mmu-miR-340-5p

microRNA set: glandular epithelial cell differentiation (GO:0002067)
